Organism: Homo sapiens
Source: miEAA, miRTarBase mature

microRNAs (5):
- hsa-miR-564
- hsa-miR-24-3p
- hsa-miR-4284
- hsa-miR-383-3p
- hsa-miR-7977

microRNA set: GSDMA
